regulation of imaginal disc growth
Drosophila melanogaster, Gene Ontology annotations

Any process that modulates the frequency, rate or extent of the growth of the imaginal disc.

Identifier: GO:0045570
Parent terms: is a regulation of developmental growth
Regulates: regulates imaginal disc growth
Child terms with annotated genes: negative regulation of imaginal disc growth (14); positive regulation of imaginal disc growth (18)
Aspect: biological process
Evidence codes: IMP mutant phenotype; TAS traceable author statement

Genes annotated directly (10):
- Ubx (Ultrabithorax): involved in, IMP PMID:16741075
- dlp (dally-like): involved in, IMP PMID:17360439
- ft (fat): involved in, IMP PMID:23667559
- dally (division abnormally delayed): involved in, IMP PMID:17166918; IMP PMID:17360439
- dpp (decapentaplegic): involved in, IMP PMID:16741075; IMP PMID:17360439
- sfl (sulfateless): involved in, IMP PMID:21147759
- tkv (thickveins): involved in, IMP PMID:16741075
- sbb (scribbler): involved in, IMP PMID:16741075
- crb (crumbs): involved in, IMP PMID:20110329
- sav (salvador): involved in, TAS PMID:14616073

Further genes annotated to more specific terms (30):
- yki (yorkie)
- Egfr (Epidermal growth factor receptor)
- Fbxl7 (F-box and leucine-rich repeat protein 7)
- Zyx (Zyxin)
- Actbeta (Activin-beta)
- Myc (Myc)
- dachs (dachs)
- dlg1 (discs large 1)
- Pi3K92E (Phosphatidylinositol 3-kinase 92E)
- Desat1 (Desaturase 1)
- l(2)gl (lethal (2) giant larvae)
- pcm (pacman)
- jub (Ajuba LIM protein)
- Syx7 (Syntaxin 7)
- ssp (sunspot)
- ebi (ebi)
- wts (warts)
- TSG101 (Tumor susceptibility gene 101)
- Csk (C-terminal Src kinase)
- scrib (scribble)
- wg (wingless)
- Smox (Smad on X)
- Pten (Phosphatase and tensin homolog)
- lig (lingerer)
- pnut (peanut)
- Tsc1 (Tsc1)
- ago (archipelago)
- ex (expanded)
- Wbp2 (WW domain binding protein 2)
- vito (viriato)
